UBTF (Homo sapiens): relations recorded in MSigDB transcription factor motif sets

UBTF has its expression controlled by EBF2; EGR1; EGR2; EGR3; EGR4; ELF2; ETS1; ETS2; GATA2; GTF2A1; GTF2A2; GTF3A; LEF1; MAZ; MYOD1; MYOG; OR5I1; PAX4; PAX5; PITX2; PTF1A; REPIN1; SP1; STAT3; TCF12.
UBTF has its expression controlled by TCF3; TFAP2A; TFAP2C; TFAP4; YY1; ZBTB14; ZBTB18.